PMC4791965-12864 2016 2535 MOESM7 ESM.xlsx-Supplementary Spreadsheet 1-LF LTF
Homo sapiens, Enrichr library Rummagene transcription factors

Study: PMC4791965
Set type: gene sets mined from supplementary tables of open-access papers
Resource: https://rummagene.com/

Genes (29):
- ACP5 (acid phosphatase 5, tartrate resistant)
- AMPD3 (adenosine monophosphate deaminase 3)
- ANXA13 (annexin A13)
- AP3B1 (adaptor related protein complex 3 subunit beta 1)
- CRHBP (corticotropin releasing hormone binding protein)
- DKK2 (dickkopf Wnt signaling pathway inhibitor 2)
- DSC2 (desmocollin 2)
- ECT2 (epithelial cell transforming 2)
- FER1L6 (fer-1 like family member 6)
- FST (follistatin)
- GJB3 (gap junction protein beta 3)
- GPI (glucose-6-phosphate isomerase)
- GPR156 (G protein-coupled receptor 156)
- GPR68 (G protein-coupled receptor 68)
- INVS (inversin)
- IQGAP2 (IQ motif containing GTPase activating protein 2)
- LRCH4 (leucine rich repeats and calponin homology domain containing 4)
- LRRC3B (leucine rich repeat containing 3B)
- MRPS9 (mitochondrial ribosomal protein S9)
- NSUN3 (NOP2/Sun RNA methyltransferase 3)
- NUP205 (nucleoporin 205)
- PARN (poly(A)-specific ribonuclease)
- SGCD (sarcoglycan delta)
- SLC10A2 (solute carrier family 10 member 2)
- SLC9A9 (solute carrier family 9 member A9)
- TG (thyroglobulin)
- TMEM65 (transmembrane protein 65)
- TXNL1 (thioredoxin like 1)
- WDR41 (WD repeat domain 41)
